# PRKACA (protein kinase cAMP-activated catalytic subunit alpha)

Organism: Homo sapiens
Source: KEA3, HIPPIE library
Content: binding partners from HIPPIE

Interacting proteins (343):
AANAT, ABCA1, ABCE1, ACACA, ACLY, ADCY2, ADCY4, ADCY5, ADCY7, ADCY8, ADD1, ADD2, AICDA, AIFM1, AKAP1, AKAP11, AKAP13, AKAP14, AKAP5, AKAP7, AKAP8L, AKAP9, AKIP1, ANXA7, APC,
APOBEC3G, ARPC1A, ARPC2, ARPC3, ARPC5, ARPC5L, ASIC1, ASIC3, ATAD3A, ATF1, ATP2B1, AURKA, BAD, BCL2, BCL2L11, BTRC, C1QBP, CACNB2, CACNG2, CAD, CALD1, CALR, CALU, CAMK1, CAMKK2,
CAV1, CBX1, CBX3, CCDC6, CCDC88A, CCND1, CCT2, CCT3, CCT5, CCT6A, CCT8, CDC37, CDK5RAP2, CDKN1A, CEP128, CETN1, CFL1, CFTR, CIITA, CLCF1, CLDN3, CLTC, CNTRL, CREB1, CREB3,
CREM, CRK, CSK, CTNNB1, CUL3, CUL5, CYP3A4, DACT1, DCAF7, DCD, DMTN, DNAJC5, DOCK1, DRD1, DSP, DYNLL1, DYRK1A, EEF2K, EGFR, ERBB3, ESR1, ETV1, FAU, FBF1, FBXW11,
FGF2, FOS, FOXO1, FXYD1, GABRB3, GABRR1, GAD1, GAD2, GFAP, GJA1, GJA5, GJB1, GKAP1, GLI1, GLI2, GMFB, GNA13, GNMT, GP1BB, GPKOW, GPR161, GRIA1, GRIA4, GRK2, GSK3A,
GSK3B, GTSE1, GUSB, GYS1, H1-10, H1-2, HADHB, HAND1, HAND2, HDAC1, HDAC8, HIF1A, HMGCR, HMGN1, HMGN2, HNF4A, HNRNPD, HSP90AA1, HSP90AB1, HSP90B1, HSPA5, HSPA8, HSPA9, HSPD1, IFNAR1,
IGF1R, IQGAP1, IRF2, IRS4, ITCH, ITGA2B, ITGA4, ITPKA, ITPKB, ITPR1, ITPR2, KCNH2, KCNQ1, KDELR1, KIFAP3, KLF1, KLHL3, KRT90P, LCK, LCP1, LIMK1, LIPE, LRP1, LRRK2, MAP2,
MAP3K3, MAPK3, MAPRE1, MAPT, MARCKS, MAVS, MBP, MC4R, MEF2D, MEP1B, MGMT, MIP, MOV10, NASP, NDRG1, NFAT5, NFKB1, NHERF1, NHERF2, NIN, NOLC1, NOS1, NOXA1, NR3C1, NT5C3A,
NUP155, NUP85, NXF1, PALM2AKAP2, PDC, PDE3A, PDE3B, PDE4B, PDE4D, PDE4DIP, PDPK1, PFKFB1, PFKFB2, PGAM5, PHKA1, PHOX2A, PICALM, PIM1, PKIA, PKIG, PLEKHA7, PLIN1, PLN, POC5, POU2F1,
PPP1R1B, PPP1R8, PPP1R9B, PRKACA, PRKACB, PRKACG, PRKAR1A, PRKAR1B, PRKAR2A, PSMD11, PTBP1, PTPN12, PTPN13, PTPN7, PTPRR, RAF1, RANBP9, RAP1A, RAP1B, RAP1GAP, RASGRF1, RASGRP3, RCN2, RELA, RGS10,
RGS13, RGS14, RHOA, RPA2, RPE, RPL10, RPL11, RPL23, RPL23A, RPL24, RPL31, RPL35, RPL36A, RPL37A, RPL38, RPS11, RPS14, RPS16, RPS2, RPS23, RPS26, RPS27, RPS29, RPS3, RPS3A,
RPS4X, RPS5, RPS6, RRAD, RRAGC, RSBN1, RXFP1, RYR1, RYR2, SBF1, SH3GL1, SH3GLB1, SI, SIK1, SIK3, SLC25A3, SLC25A5, SLC25A6, SLC4A4, SLTM, SMARCA5, SNAP25, SNAPIN, SORBS3, SPTBN1,
SRC, SRSF7, STK11, STMN1, STMN2, SULT1A1, SULT1A2, SYN1, SYN2, TBXA2R, TCF3, TCP1, TH, THOP1, TIMM50, TOMM22, TP73, TPD52, TPH1, TRIM28, TRIP10, TRIP11, TUBB4B, TUBG1, TUFM,
UBE2N, UBE3A, UBQLN2, UGDH, UHRF1, USO1, USP20, USP49, VAPA, VAPB, VASP, VIM, VTN, WASF1, WASF2, WT1, XPO1, YWHAZ
